Organism: Homo sapiens
Source: GenCC gene-disease validity submissions

Genes (1):
- SRD5A3 (steroid 5 alpha-reductase 3): definitive (autosomal recessive, ClinGen) PMID:20637498 PMID:20700148; strong (autosomal recessive, Labcorp Genetics (formerly Invitae)) PMID:20637498 PMID:20700148; strong (autosomal recessive, PanelApp Australia) PMID:32424323; definitive (autosomal recessive, G2P) PMID:18271001 PMID:20637498; 1 more

Disease: SRD5A3-congenital disorder of glycosylation
Identifier: MONDO:0012885
